# gga-miR-1788-5p

Organism: Gallus gallus
Source: miRDB v6.0
Method: targets predicted by MirTarget, scored from 50 to 100; a score above 80 is most likely real

Predicted targets, score 80 to 90 (44):
COQ2 IL31RA ITM2C TMPRSS15 CLOCK BIN1 SYPL1 DAW1 C6orf120 ENOX2 ERMP1 BTNL16A2 GSKIP FAM132A ARHGAP12 SCN8A B3GALT2 ADCY1 PHTF2 PHRF1 NEURL1 HMGCS1 APIP HTR7 ELOVL6
ZBTB20 RBFOX1 INCENP CCDC28A AKT3 ZFAT FAM129A NKAIN3 PIK3C2G TRIB2 ACPP HSPB3 STRBP TM7SF3 NPAS3 PRKAA2 C8orf37 ACOT9 NMT2

Predicted targets, score 90 to 100 (19):
- TMOD1 (tropomodulin 1)
- MXRA5 (matrix remodeling associated 5)
- SLC30A4 (solute carrier family 30 member 4)
- KBTBD2 (kelch repeat and BTB domain containing 2)
- TAF4 (TATA-box binding protein associated factor 4)
- MYO3B (myosin IIIB)
- SIK1 (salt inducible kinase 1)
- NRXN1 (neurexin 1)
- MAGT1 (magnesium transporter 1)
- PLS3 (plastin 3)
- BAK1 (BCL2 antagonist/killer 1)
- SPICE1 (spindle and centriole associated protein 1)
- MPHOSPH6 (M-phase phosphoprotein 6)
- CA5A (carbonic anhydrase 5A)
- KIF20A (kinesin family member 20A)
- PCBP3 (poly(rC) binding protein 3)
- ADRA2C (adrenoceptor alpha 2C)
- ABLIM2 (actin binding LIM protein family member 2)
- CPSF6 (cleavage and polyadenylation specific factor 6)

Transcript models since retired from RefSeq, score 80 or more (55):
- XM_015278278
- XM_015283965
- XM_015294589
- XM_015278020
- XM_004945340
- XM_015299020
- XM_015278019
- XM_015299023
- XM_015282118
- XM_004938794
- XM_015289677
- XM_004945338
- XM_015278029
- XM_015294594
- XM_015278027
- XM_015302447
- XM_004945336
- XM_015278018
- XM_015289679
- XM_015300549
- XM_015287456
- XM_015278017
- XM_004941125
- XM_015290307
- XM_015280591
- XM_417583
- XM_015278033
- XM_015281230
- NM_001031443
- XM_015278026
- XM_015288395
- XM_015286718
- XM_015291367
- XM_015278025
- XM_015294595
- XM_015283984
- XM_015278021
- XM_015283456
- XM_015294593
- XM_015299021
- XM_015289678
- XM_015278022
- XM_420564
- XM_015299022
- XM_004939125
- XM_015280589
- XM_015278023
- XM_015288648
- XM_015288394
- XM_015282121
- XM_015301571
- XM_015282122
- XM_015283863
- XM_015283457
- XM_015278277
